Set: Myxoma of the Endocardium
Species: Homo sapiens
Database: Enrichr library DisGeNET
Set type: genes associated with a disease
Resource: https://www.disgenet.org

Genes (15):
- PRKAR1A (protein kinase cAMP-dependent type I regulatory subunit alpha)
- IGF1 (insulin like growth factor 1)
- MMP9 (matrix metallopeptidase 9)
- MIA (MIA SH3 domain containing)
- EGFR (epidermal growth factor receptor)
- MEF2D (myocyte enhancer factor 2D)
- PRKACA (protein kinase cAMP-activated catalytic subunit alpha)
- VEGFA (vascular endothelial growth factor A)
- MAPK3 (mitogen-activated protein kinase 3)
- MTDH (metadherin)
- MYH8 (myosin heavy chain 8)
- CASP3 (caspase 3)
- PLA2G2A (phospholipase A2 group IIA)
- IL6 (interleukin 6)
- MIR217 (microRNA 217)
